Organism: Mus musculus
Source: Gene Ontology annotations
Aspect: molecular function
Evidence codes: IDA direct assay; IEA electronic annotation; ISO sequence orthology

Genes annotated directly (2):
- Cygb (cytoglobin): enables, IDA (part of nitric oxide catabolic process; part of negative regulation of nitric oxide-cGMP mediated signal transduction) PMID:28393874
- Por (cytochrome p450 oxidoreductase): enables, ISO; IEA

GO term: nitric oxide dioxygenase [NAD(P)H] activity
Catalysis of the reaction: 2 NO + 2 O2 + NAD(P)H + H+ = 2 nitrate + NAD(P)+.
Identifier: GO:0008941
Parent terms: is a oxidoreductase activity, acting on paired donors, with incorporation or reduction of molecular oxygen, NAD(P)H as one donor, and incorporation of two atoms of oxygen into one donor
